positive regulation of appetite
Canis lupus familiaris, Gene Ontology annotations

Any process that increases appetite.

Identifier: GO:0032100
Synonyms: up regulation of appetite; up-regulation of appetite; upregulation of appetite
Parent terms: is a positive regulation of response to food; is a regulation of appetite
Aspect: biological process
Evidence codes: IBA biological aspect of ancestor; IEA electronic annotation; ISS sequence or structural similarity

Genes annotated directly (2):
- AGRP (agouti related neuropeptide): involved in, IEA
- GHRL (ghrelin and obestatin prepropeptide): involved in, ISS; IBA; IEA
